rRNA processing
Danio rerio, FishEnrichr library Phenotype GeneRIF Predicted zscore

Set type: genes predicted for the term from their co-expression with genes already linked to it

Genes (110):
actl6a, ajuba, alcamb, apela, arf1, arf5, asb11, aurka, aurkb, bmp2b, bms1, ccnd1, cdc25b, cdc6, cdk2, cdkn1ca, cdt1, cdx4, cnot8, ctcf, cxcr4a, cyp26a1, ddx27, ddx39ab, dhx16,
dkc1, dpy30, dtl, dvl2, elavl1a, esco2, etv4, ezh2, fbl, foxi1, fzd7b, gar1, gdf3, gpc4, gsc, gspt1l, hcfc1a, hdac1, hells, her1, her7, her8a, hes3, hes6, hspb1,
id1, irx7, kri1, leo1, mapk14a, med27, metap2b, mych, ncaph, nipblb, nog1, nom1, nop10, nucleolin, nup62l, nusap1, nxt2, panx1a, pes1, pnn, polr1c, polr1d, pou5f3, prim1, prmt6,
prps1a, pwp2h, rac1a, rarab, rbmx, ror2, ruvbl1, ruvbl2, ryk, sae1, sec13, selenoh, sfrp1a, slc43a1a, smad5, smarca4a, smo, smyd5, snai1a, snu13b, snw1, sox3, sp1, ssrp1a, stm,
tbx16, tdgf1, tp53, ttk, unga, vox, vrtn, wdr36, wdr43, ybx1
